Organism: Rattus norvegicus
Source: Gene Ontology annotations
Aspect: biological process
Evidence codes: IEA electronic annotation; IEP expression pattern; ISO sequence orthology; ISS sequence or structural similarity

Genes annotated directly (8):
- Cbln1 (cerebellin 1 precursor): involved in, ISS; IEA; ISO
- Grid2 (glutamate ionotropic receptor delta type subunit 2): involved in, ISS; IEA; ISO
- Mtpn (myotrophin): involved in, IEP PMID:8144589
- Nfix (nuclear factor I X): acts upstream of or within, ISO | involved in, ISO
- Nrxn1 (neurexin 1): involved in, ISO
- Ophn1 (oligophrenin 1): involved in, IEA; ISO
- Prox1 (prospero homeobox 1): involved in, IEA; ISO
- Top2a (DNA topoisomerase II alpha): involved in, IEP PMID:11170002

Genes annotated directly: acts upstream of or within, ISO (5):
- Atp2b2 (ATPase plasma membrane Ca2+ transporting 2)
- Ccdc134 (coiled-coil domain containing 134)
- Kndc1 (kinase non-catalytic C-lobe domain containing 1)
- Ulk1 (unc-51 like autophagy activating kinase 1)
- Wnt7a (Wnt family member 7A)

GO term: cerebellar granule cell differentiation
The process in which neuroblasts acquire specialized structural and/or functional features that characterize the mature cerebellar granule cell. Differentiation includes the processes involved in commitment of a neuroblast to a granule cell fate. A granule cell is a glutamatergic interneuron found in the cerebellar cortex.
Identifier: GO:0021707
Parent terms: is a cell differentiation in hindbrain; is a central nervous system neuron differentiation; is a glutamatergic neuron differentiation; part of cerebellar granular layer formation
